# GOBP_RESPONSE_TO_CALORIC_RESTRICTION

Organism: Mus musculus
Source: MSigDB 2026.2.Mm, GO biological process

response to caloric restriction

Members (14):
Acacb, Apoe, Chac1, Ddit3, Fasn, G6pc1, Gsta1, Gsta4, Hsp90aa1, Ldlr, Nfe2l2, Nqo1, Rarres2, Sirt2

Exact source: GO:0061771
